Organism: Homo sapiens
Source: Enrichr library Virus-Host PPI P-HIPSTer 2020
Set type: human proteins that interact, or are predicted to interact, with a virus or viral protein
Resource: http://phipster.org/

Genes (9):
GRB2, SFN, SRC, YWHAB, YWHAE, YWHAG, YWHAH, YWHAQ, YWHAZ

Gene list: Human T-lymphotropic virus 2 p15-gag protein [2]
